positive regulation of RNA binding
Homo sapiens, Harmonizome dataset GO Biological Process Annotations 2023

Link: http://amigo.geneontology.org/amigo/term/GO_1905216
Set type: biological process
Association: gene-biological process associations from curated gene annotations
Measurement: association by literature curation

Genes (7):
EIF3C, EIF3D, EIF3E, FMR1, LARP6, NCBP1, SEPTIN14P20
